RBBP5 (RB binding protein 5, histone lysine methyltransferase complex subunit) (part 2 of 7)
Homo sapiens, GTRD 20.06

Method: at least one ChIP-seq meta-cluster of the factor in the promoter, -1000 to +100 bp from the transcription start site

Bound genes, continued:
SUFU, DNAJB13, SLAMF8, TADA1, SLC16A13, ARHGAP6, MLF1-DT, SLC46A1, FNDC4, JTB-DT, USP24, PHYHD1, RTN4R, NOLC1, ANKRD34C-AS1, ISOC1, RSPH6A, SLC5A6, MED26, ENSG00000244513, CARNS1, SCAF8, ENSG00000268295, ANKRD11, POLR3A,
NSD1, ALKAL1, CDK7, RFX5, ENSG00000260584, INO80, ZNF670, DLG5, DDX60, ENSG00000273654, ZMYM6, CEP89, LINC02774, Z97192.3, GLA, SEPTIN5, ENSG00000223804, MYO19, ADRM1, TOR1AIP1, ENSG00000276538, ENSG00000237298, TNFAIP8, ARMC9, GVQW3,
CHRDL1, ARL6IP4, KIF21B, MAGI2-AS3, ADAMTSL5, PRPS2, SAMD15, MAP2K5-DT, POLA1, SUGT1P3, ZNF232-AS1, TBL2, LINC02757, RPL17, EFCAB10, NCR1, ATG9A, KLK10, BCAS4, BRCC3, NECAB1, PFKFB3, HLF, ENSG00000250634, FAM3C,
GGCT, PHLDB2, STAT5A, PGLS, PSMA6, KCNJ6, DLX2-DT, ENSG00000223725, ATAD2, ENSG00000237980, SACM1L, MIEF1, AC005696.1, IL40, FAM3A, ENSG00000260123, RPS15AP29, PIK3C3, THSD4, KLC2, ENSG00000224086, BASP1-AS1, AC092119.2, AC104119.1, ORAI2,
ENSG00000238242, CDK2AP1, TONSL, FBXW2, PELI3, CDKN2C, U2AF2, PYM1, CRIP3, AC006116.9, EIF2AK4, ENSG00000225173, BAZ2B, CFAP119, STX12, UQCC3, EML1, TRNT1, ENSG00000282975, TRIM11, EYA3, LHFPL4, MRPL58, C1GALT1C1L, LOC105374971,
ENSG00000280262, GINS1, METTL25B, FGFR2, DNAJC21, PDCD1LG2, TYW1, SMPD2, LINC02418, ELK3, CEACAM3, SEC1P, ENSG00000232022, UTP3, UST, PRSS30P, RNF217-AS1, RARB, RXFP4, RAB2A, MIR6781, MOCS3, LINC02724, RNASE6, SCYL2,
MTFP1, EIF2B5, TDRD7, ZNF529-AS1, RASGEF1A, GDF6, ISG20L2, ZNF684, DNAAF4-CCPG1, RNF113A, RNA5SP89, LINC01273, RNU1-22P, GFPT1, SIKE1, ENSG00000169084, C9orf43, PHF3, AC092675.1, ALG8, S100PBP, PODXL, ENSG00000232546, LINC01029, SMG1,
MRPL35, AASS, NBN, VIRMA-DT, ATXN7L3B, GHET1, AC091564.2, MYO15B, ENSG00000176700, ENSG00000247199, STRIP2, NKRF, HAPLN1, NSMCE1, RAP1B, QTMAN, MIR6077, RNF217, CPSF1, AC013726.1, Y_RNA, ELAPOR2, UGT8, LINC02643, FANCA,
L3MBTL1, DCHS2, AC092279.1, ZNF143, EXOSC8, ZMIZ1-AS1, PTCD3, PPM1K-DT, PSMG3, AC011374.1, ENSG00000257489, PHLDA1, LRPPRC, ROBO2, ZNF107, GFRA1, SAXO6, SHANK2, GPS2, IL11, ENSG00000283332, FAM222A, AC079336.1, BPGM, SPATS2L,
CAMK2N2, ZNF611, SERTAD3-AS1, ENSG00000203761, PKD1, MATCAP2, ARHGAP21, AC026471.5, TPPP, SHROOM1, ENSG00000279744, AL591845.1, MIR3939, BLTP2, RPL39L, R3HCC1, MIR345, EFR3A, DOK1, ZNF32, PLXNB2, TRPM4, USP4, LINC00926, ENSG00000270980,
IQCK, NUBPL, ABHD10, NTMT1, FIBCD1, TEAD4, UCA1, LINC02391, ENSG00000231566, ABHD17C, ENSG00000257302, YTHDF1, POU2F2, ARHGAP28, ENSG00000273734, AC087289.5, SMCR8, COA3, POLR1H, LOC102723701, NEUID, ENSG00000283023, CEP112, CDC37L1, ARHGAP19,
LIPT2, SIMC1, FMO4, CTB-30L5.1, AGO2, GCHFR, GCC2-AS1, ENSG00000228265, AIF1L, RNA5SP243, CYRIB, STAB1, DUSP14, DNAJB5, MPLKIP, CPEB1, CDH11, MEA1, NUP210, FANCE, NEO1, LSS, MFSD11, CYFIP1, GPRC5C,
CAMK2A, TMEM245, TATDN3, AC020551.1, FAM133B, MTMR12, C1RL-AS1, ENSG00000228327, CYRIA, BCL11A, TSPAN14, SEPTIN10, MDH1, DNAJC24, PPM1D, LINC00491, IGDCC4, ENSG00000251396, ALS2CL, PLS3, TTC33, KATNA1, HGS, MAP3K3, RNFT1,
CRIP2, USP5, PAMR1, ZNF627, CKMT2-AS1, CCDC137, HMMR, ENSG00000272384, SEC63, PRR12, SDHAF1, PRPF39, AC104389.2, SEC14L5, PPP1R15B, LOC93429, AL360268.1, IMMP1L, ARSA, DYRK3-AS1, SCG3, AMDHD2, BCS1L, CRELD2, APOD,
EXTL3-AS1, SPHK2, AC004156.1, ENSG00000253258, ENSG00000272104, SPRED3, MIR193BHG, AC012615.4, ENSG00000151327, ZNF496, ENSG00000224043, PAK1, RAB13, LRCH1, RHEB, ASB1, RPL9, ELOVL1, MTMR2, FAM216A, ARK2N, LEPR, EEF2, RPS17P12, ETF1,
ERCC2, DOHH, GALNT11, TOX2, PEAR1, RNF212B, CDK4, TROAP, CASC3, CCDC32, CEMP1, MRPL57, DNAJB12, AC012313.7, ZBTB38, ENSG00000188707, ENSG00000267239, PIWIL4, ROMO1, TEX14BP, KCTD11, ITPA, PDE2A-AS1, AC013394.1, FMN1,
OGG1, TCN2, COPB2-DT, ZNF879, ENSG00000281620, SUSD5, AP1S1, CR2, ENSG00000272645, DIAPH1-AS1, BEND7, ZNF438, TMEM38B, PCNX1, DESI2, CDK5RAP2, GEMIN4, MRPL51, RPS3, ENSG00000259347, ENSG00000151611, ODAD1, ENSG00000279840, TRBV6-6, AC022182.1,
UBALD2, PRRT3, ENSG00000215447, ISCU, TTC32, IGF1R, CAPN12, C1R, KLHL26, AC009570.1, AC018926.2, UNC5B, ENSG00000249116, MDGA1, ULK4, MTRF1, NR3C1P1, RNA5SP448, DNAJB6, MED8, RAB6B, AC012368.1, ZNF292, GDNF, ZNF423,
ENSG00000204188, RIMBP2, KIF6, MRPL39, DIS3, YAE1, OARD1, OIP5, BTN3A3, SULT2B1, ENSG00000213297, IFNGR2, ZCCHC24, SGO1, NDFIP2-AS1, ZNF503-AS2, SYF2, KLHL32, HERPUD2, AC233992.1, MTMR1, ENSG00000214559, ENSG00000144455, AC009560.1, FLJ30679,
CAMKK1, ENSG00000234832, PTGES, UBE3C, HERC2P2, RTL8B, TTK, NFU1, ENSG00000261427, LINC02476, TMEM168, ENSG00000279689, NREPP2, GSDME, TMCO6, STXBP5L, GALNT4, PIGN, PTP4A2, MYLK3, ACP6, AC020910.5, ENSG00000229758, HSPA12B, LIMS2,
CD83P1, RNU6-826P, AP5Z1, TUBE1, HMGN5, MED24, TCP11L1, ULK1, CARM1, PCLAF, IRS4, LOC100420066, ENSG00000257545, RTCB, RPL21, ENSG00000261220, HTT, ENSG00000228252, VRK3, TSLP, RINL, SETD1B, BYSL, ENSG00000280671, NCOA6,
NIPAL3, DLG2, SRBD1, ATXN2, ASCC3, GTPBP2, CCN1, AC004839.2, SUV39H1, COLEC11, ARFGEF1, PRKRA, RSAD1, WDR46, OR2Q1P, AKR7A2, BISPR, AC019349.1, NPTX1, PARD6A, AC051619.6, LINC01914, C8orf58, ENSG00000261147, TACC1,
DANCR, LOC105372253, ZNF106, TST, PARP10, DNAH1, XRCC4, FGFR4, NUP50-DT, SASS6, SPP1, AC067930.1, PRDM10, MTND6P4, PTPRO, PGM2L1, EMSY, SNRNP70, ENSG00000231909, ENSG00000267144, TCF7L1, ENSG00000260914, VASN, NGF, EIF3B,
ADAT2, AP3S2, CFAP418, DNASE1, MIR3142HG, MFN2, DEPTOR, KLHL28, LINC01805, AC105137.2, METTL14, ENSG00000280852, CEACAM7, ZNF784, STAT5B, MIR4531, RASL11A, SFSWAP, LCN2, ZFHX2, PORCN, ACOT12, BAX, RPL22L1, ANKRD60,
NME4, STX5-DT, SLC18A3, DERL3, RRN3P1, FASTK, BAIAP2L1, FRS3, AC105105.4, ATP5F1E, ADGRE3, MED19, COMMD9, IRF2BP2, RBM47, LZTS1, NDST3, AC022784.6, ZNF354C, PTGER1, SNRPA1, KIF1A, CLK2, SMG7, RANBP17,
NRG3, CTSL, VPS26C, ENSG00000271200, ENSG00000270729, C5orf34, SLC22A2, MYLK, STARD6, AC009686.1, ENSG00000255198, NCR3, AC124067.2, LOC105372321, H2AC6, PEX39, GATAD2B, RBMX, ENTPD2, GPATCH2, ANO10, PPP4R3A, CKB, DPF3, CDK6-AS1,
SULT1C2, LONRF2, MINDY4, ENSG00000279753, NADSYN1, ZC3H6, SNORD12C, FSIP1, ADPRHL1, TIMM8A, MORF4L1, UBE2D3, RBM12B-DT, MPPE1, ENSG00000228350, SART3, SMS, PPP2R5A, KATNIP, PPIE, MIR4515, PDCD2L, ATF6-DT, CLCC1, TMEM134,
ARFGEF3, ENO1, TNFSF12-TNFSF13, ABLIM2, PSMC5, THRA, MGST1, TMEM11-DT, RPL4, PAWRP1, SMAD2, MROH1, RNF40, RHOC, STEEP1, POU4F1, CTTN, ENSG00000249590, EXOSC5, AC018761.1, LOC124901405, PIGU, ENSG00000228791, TRAPPC9, BET1,
VPS26BP1, GATD1, C17orf113, TMEM232, TTC41P, ENSG00000254286, MUC20, TM6SF1, FRAS1, LMNB1, ZNF169, SHD, FAM171A1, CHCHD6, MRPL38, ENSG00000261130, AL133299.1, ENSG00000256196, DIPK2A, COTL1, PKD2, SLC7A5P1, AKAP14, HEMK2, ABCB8,
RNA5SP212, LOC100422519, SLC4A5, RNU5B-1, HAGHL, ENSG00000225864, TNFSF11, BCCIP, CLCF1, ATP6V1B2, PNPLA6, AC008050.1, MESP2, DDX56, AC110769.2, KDM2B, LINC02175, GRK4, CFAP184, MAPK4, LYRM1, ITGA6, ENTPD4, HAT1, ENKD1,
ZNF839, LOC105377329, SALL2, RN7SL838P, CUL1, AC004233.2, MALRD1, RAB35, ENSG00000259319, AC093083.1, ZNF764, BCAS3, GPATCH8, PRAME, B3GALT1-AS1, AC022509.3, PDCD5, SCRT1, KAZALD1, LSP1, AP003031.1, CCDC28A-AS1, PACRGL, LOC124903852, DCDC1,
WDFY3-AS2, TRBV17, IGSF11, CASP8, PRDM1, PPP6R1, TIMM21, CMC1, ENSG00000278822, ENSG00000269037, RNLS, PAQR6, ABCB10, TTC36-AS1, AL352984.1, NFATC2, RNU6-777P, MIR7845, AC109597.2, RAB1B, MMP25, AC025754.1, MAGOH, MSANTD2, TARS3,
KLF5, AC011410.1, AC007881.3, LOC100132659, ENSG00000213236, TRIM62, AL442067.1, PSME1, AL353771.1, UBAP1, GRHPR, AL358472.4, KIF2A, SAT1-DT, EEF1A1, MRPS26, CTNNA2, ZNF691, ENSG00000241547, SLC1A6, PALM2, DIAPH2, ACAD10, NPAS2, CR1L,
TRIM45, ENSG00000229666, FEZF1-AS1, ENSG00000254427, ANKIB1, SLC20A2, CPNE4, SLC9A8, RAD1, MYOD1, BEGAIN, ENSG00000233672, ZFP1, HDGFL3, LRRIQ1, GALNT16, TMX2, CDAN1, LRGUK, MLKL, RUSC1-AS1, ASAP3, GTF2A1-AS1, POMP, DEGS2,
NME3, EIF1B, UTP4, PALS1, CLCN2, ENSG00000228242, LATS1, MKI67, ENSG00000271040, ENSG00000259171, ENSG00000234685, SETD1A, SFXN1, DIS3L2, VIPR1, ARL14EP, MPRIP, ZNF816, MCC, UBAC1, ENSG00000267456, NBR1, RFC4, SEPTIN4, NKX6-1,
NRDC, LINC02961, RNVU1-14, HADHA, THAP11, NUP54, CRYBG1, AP001180.2, TMPRSS4, AC108037.1, CCNJ, SLC17A4, KRT18P57, SON, ABCA17P, TNIK, SPINK4, RNU1-6P, FBXO31, LOC107984918, RMND5B, AC026202.3, SNRPG, AUP1, SGTB,
C1QTNF12, WASHC2FP, MIR616, ENSG00000230641, PKN3, SLITRK1, CEP70, SNHG33, TCF3, CSRP2, STX11, ENSG00000215237, AC007218.1, ENSG00000260545, EXOC3L1, SLC35D2, PAXBP1, CT62, SACK1B, DLAT, SDC4, TMEM52, VIPR2, RNY1, ENSG00000280607,
ENSG00000253552, TEX261, DOP1B, GPAT3, KIZ, ARL5B, SSTR2, CENPI, QTRT1, VWDE, HPGD, FBXL19, MCM5, LINC00960, ANKRD46, DPP3, CCDC144CP, DPH6-DT, SLC66A3, FBLN2, TFE3, NR1D2, CNTN1, LINC00574, ENSG00000228782,
AGPAT1, COL4A3, SPRY1, TK2, MOGAT1, KIAA1671, FKBP5, EPHA1, WAPL, RPA2, SLC9C2, TAPBPL, TMEM192, SLC35G1, SCAMP1-AS1, CT75, ABCD2, LINC03143, ENSG00000236617, HECA, MIR623, ENSG00000245468, ULBP2, ATP5MK, TLE1-DT,
INTS6, RNA5SP155, GNAZ, SCGB3A1, NPL, ENSG00000228312, LLPH, BROX, UBA2, ENSG00000231150, AC006450.2, NUP85, FUCA1, MIEF2, HNRNPAB, POU3F2, LOC101928499, ENSG00000228015, ENSG00000244560, ADGRL4, AC018552.2, FARP2, GLYATL1, AIM2, CFAP74,
ENSG00000260806, GAR1, ENSG00000203546, HMBS, FBXW8, C4orf46, FMO5, TESK1, RAB27B, RGS19, USP27X, MTFR1L, ENSG00000264668, CTBS, GPR89P, PLCB2, COPRS, C22orf23, KANK3, NEIL2, AL355001.2, ENSG00000260274, REEP3, MAPK7, LCTL,
KAT8, ZNFX1, ZNF852, AL137856.1, DCUN1D1, AR, LINC01775, AC013553.4, SLITRK4, SRSF2, PTTG1, LYPLA2, ENSG00000223396, AP003717.1, WDR38, NAA20, AL033504.1, RPS6KB2, OGFOD3, SLC25A39, DZIP3, AC078909.1, CORO2B, HOXB-AS3, PITX1-AS1,
FGF9, ENSG00000257520, YWHAH, XKR7, PHAF1, TMEM256P2, TMEM271, ENSG00000254244, ENSG00000230104, CUX1, ENHO, H4C3, CLASRP, TSPAN17, UPF3A, RSBN1, ZC3H4, ITGA7, ENSG00000234336, ZNF575, LINC02179, LMO7, ENSG00000275359, TSPEAR-AS1, OSER1-DT,
SLC35A4, AC064836.3, MISFA, TMEM161A, ENSG00000262583, PAF1, FBXO3, ENSG00000214369, PLAAT4, G6PC3, ATP6V0D1-DT, AC105390.1, MIR142HG, HP1BP3, EIF3J, SNAI2, LOC100419641, CHIC1, GOLGB1, CENPPP1, UFD1-AS1, PSMA1, VPS13A, ARB2A, NOA1,
ENSG00000269533, OSTM1, SEPTIN2, DHRS12, ENSG00000226747, PIN1-DT, MOGS, PRDM6-AS1, ENSG00000271538, MAP3K15, GEMIN7, ZNF652-AS1, ENSG00000186448, ENSG00000249741, TNFRSF11A, RPP14, LIMCH1, DHX34, PISD, ARHGEF7-AS2, AC134349.1, ASPNAT, SRD5A3, IL17RB, ENSG00000257622,
CTDNEP1, AC013356.2, ENSG00000267699, PCMT1, CHMP2A, BRK1, TGFBR3L, EMC8, PNRC1, AC007405.3, ENSG00000270876, AC099508.1, ENSG00000276089, TERLR1, HDHD2, CAP2, ENSG00000159712, CHST13, MIRLET7I, LCMT1-AS1, GPR161, GLCE, RNU6-9, PCDHA10, TMEM150A,
HPS5, ENSG00000263958, PRH1, ENSG00000261761, LDAF1, MYO5A, ENSG00000227959, PDE6B, RN7SL497P, GALNT13, GALNT1, DNAJC11, AC108673.2, MIR4435-2HG, CEP250, CNKSR2, SWI5, CLPX, GLUD1, YPEL2, ENSG00000258465, ENSG00000237643, CXXC5-AS1, AC005759.1, RWDD2A,
RMP64, RNU6-556P, FAM110A, GAS6-DT, ENSG00000256164, EIF3K, ADARB1, SHQ1, HTR1E, SDHD, ZNF561-AS1, CCDC88B, ENSG00000255254, HNRNPM, TMEM253, RN7SKP168, UBE2D2, CPS1, INSIG1, ITPR1-DT, DGKH, NTAN1, SLC19A1, SRGAP2, APPL2,
AC125603.3, LRRC61, MYO1C, WEE1, CALB1, VIM, PNO1, ENSG00000274915, ENSG00000234350, PTPRD-DT, ETFDH, RNA5SP194, CYFIP2, SLC43A3, ZNF8, NDUFA7, ENSG00000272162, SSB, TDP1, FAM168B, CNNM3, GJA5, IP6K2, HOMER3, OTUD7B,
PLA2G6, KCNC4-DT, BCL10, SMIM43, ERCC6L2, CNN1, PENK, C10orf71, BCAR1, RPUSD2, PDE1B, SNORD27, SMIM15, RPS3P5, ZNF425, GCN1, DDIT4, TMA7, UQCRFS1-DT, PDK3, OAZ2, ACOT6, THOC1, SV2C, GAS2L3,
PHETA1, MTMR11, CD58, AHDC1, NAB1P1, NDUFA8, ENSG00000272282, MTMR10, FAU, GTF2H1, OR4K17, KPNB1-DT, MEIOC, AATBC, CHAMP1, C17orf58, ENSG00000215790, RN7SL499P, UBQLN1, DRG1, RNF20, ENSG00000275011, ZNF10, CSTF2, AL158832.1,
BPTF, SLC15A3, AC087239.1, SLC27A4, IGLVI-42, ZNF497, PPP1R18, LGI4, AC096649.1, MMP24, SPATA32, UQCC5, DCD, BTG3-AS1, GNG7, FLYWCH1, DDX49, RPL21P87, AC007603.1, TIMP1, KLF1, CLP1, ACADVL, LRRC4, RND2,
ENSG00000246627, MBNL2, SHLD2, ENSG00000260285, NSD3, AL138808.1, AC091891.1, RPL39, ENSG00000243828, NSFL1C, TMOD3, MMP15, ATP1A1-AS1, CCR5AS, LIPE, ELOVL7, ETFA, ENSG00000233673, TSFM, PHF6, C1orf105, SPINT1, MRPS16, AC090587.2, LRTM2,
MOCS2, PPP1R14A, EIF5A2, ATF1, TMEM230, LOC124903667, VAT1, CXXC4, USP53, SHOX2, CNPY1, LINC01089, SPESP1, SURF6, AIP, SLC25A30, AL583722.2, METTL8, TAF4B, RMDN2, IPO9, GTF2IRD1P1, TFAM, NT5C1A, ME3,
NCOR2, ENSG00000279086, ACIN1, ZNF140, CTNNBIP1, MIR4434, SAXO1, FBXW7, LEPROT, CLDND1, DCAF11, AFAP1L1, MIGA1, AC005786.2, LINC01806, AC092944.1, ENSG00000282413, BDNF, LOC100996437, SENP8, DNAJC16, MRPS28, SAYSD1, STIMATE, LINC00445,
GABRB1, ENSG00000251405, ENSG00000258658, WDR62, AC024610.2, PDCD2, ENSG00000279602, CYS1, CDCA4, SNRPF, PHF12, BLZF1, VPS13B, ENSG00000279227, PRPF3, GAK, AP001619.1, ENSG00000266955, ZNF449, HCG20, AC087289.2, ENSG00000256803, DOCK5, AC051619.7, POU2F3,
STUM, LMO1, BPHL, VAMP1, CCNL1, GPRC5B, LINC01717, AL022322.1, ENSG00000265257, PDIA6, LPIN2, NPTX2, TLL2, PNN, MAPKBP1, MRTFB, KIAA1549, TCEAL4, NHERF1, USP51, AC015977.2, DVL3, F12, TYW1B, ENSG00000269026,
GUSBP1, RAI2, AGPAT4, EHMT2, KTI12, MAGEB1, PCDHGB6, GSKIP, NEUROG2, CACNA2D3, GOLT1B, OR8G7P, STAG2, ENSG00000221990, PACSIN3, FCF1, ERAL1, BCL2L12, TGFBR1, LHX4, HAND2-AS1, LPAR2, SOX6, GRIN3A, LINGO1,
CDKN2D, TUBB2B, HOXD11, AP000911.1, ZSWIM3, AKAP9, BAZ2A, WNT10A, HORMAD2, ENSG00000282933, AC100830.2, DAPK2, PRDX1, RNF38, SNORD61, LURAP1, ENSG00000267278, CYSTM1, ENSG00000262408, TMEM143, LINC01215, PELP1-DT, FOXF2, MIR548AW, SLC7A2,
TCP11L2, FAM110C, UTY, MAGT1, PDE5A, BAZ1A, ENSG00000273155, SNAPC1, TRIM25, SEZ6, FREM2, MRPL54, CPPED1, PRKD3-DT, L3MBTL2, PSMB8-AS1, BTN2A2, HSPBAP1, EPB41L4B, KCNJ11, MTNAP1, AC233992.3, TBX1, ZNF148, H2AC20,
SH3GL2, SNORD46, TMEM138, DPYD, RPS6KB1, PDE4C, FPGT-TNNI3K, FAM117B, HLA-K, MIGA2, MIPEP, EFCAB14, SNX1, VPS25, ENSG00000257407, TCF21, ENSG00000230310, ENSG00000283577, SETMAR, TXNRD1, PPP1R37, MSH4, MAP6D1, ENSG00000280603, MIR4492,
SLC39A13, LOC100289230, FHIP2B, ZNF324, SIRT1, DNAJC25, SNORD35B, SPATA9, ENSG00000257355, ENSG00000255872, TNRC6B, LOC105376805, RPS25, AKAP1-DT, CSDE1, ARIH2, RING1, INCENP, SLC25A1, PPP1R7, INCA1, KLHL22, RBM6, NAT10, SLC25A3,
COMMD1, ZDHHC9, AC079942.1, ARMCX3, KIAA0586, SYNE1, TOMM7, SMIM12, AC139530.1, COL4A2, LOC100631243, AFF4-DT, ENSG00000279161, POLR2L, SMG1P1, SNCG, UTP18, TMEM41B, PSMB9, ST7L, MOB4, ACADM, AL157400.5, SPATA16, LRRC9,
ZNF703, NDUFV2, SPINT2, ENSG00000255864, VAV2, EIF2AK3-DT, TBL3, USP6NL, BIK, ITM2A, SDHAF3, HK1, ADISSP, GSTZ1, WAPL-DT, HAS2, YPEL3-DT, PABPC1, PIK3C2A, AP001267.4, TIE1, COX6C, OVOL2, DLG3-AS1, ENSG00000259522,
SLC26A6, ENSG00000278966, TRIM67, TRIM65, HAUS4, EMX2, RIMS4, MT-TQ, NECTIN3, ENSG00000282836, NUDT14, BX284668.6, MZT2B, MACROD1, JARID2, CEP170, CCDC40, LINC01287, TRMT44, MIA2, MCTP2, LIG3, SNORD59A, LIMS1, ZNF599,
LAMP3, SLC46A3, SLC35C1, ENSG00000204529, SLC38A4-AS1, ALDH1L2, CRBN, SMIM19, SIX1, YME1L1, SF3B3, EXOC5, AL392086.1, ENSG00000213888, TSC22D1, LOH12CR2, ENSG00000242073, MON2, LOC124904631, ZMAT3, ESAM-AS1, ENSG00000271576, TBX20, TMEM267, RC3H1-DT,
FHOD1, VASP, EIF2AK3, MCRS1, PANK1-AS1, ENSG00000280440, ITPK1, RFX1, IGHMBP2, ACVR1C, WDR75, INTS12, MFSD12, CCDC74BP1, ENSG00000239969, NAA11, GALC, LRP2BP, ENSG00000226886, AACS, WSB1, SNHG20, MIR7160, NT5DC1, AL691482.3,
SNX2, RINT1, CLN8-AS1, VEPH1, CDH9, QDPR, AC068580.1, TPRKB, BDH1, DYNC1LI2-DT, AC120024.1, ENSG00000228737, MARVELD2, TOB2, WDR26, ENSG00000166848, PABIR3, MIR148B, CAMK2D, ENSG00000271849, GABRG2, PHLDB3, ENSG00000224988, RUNDC3A, RPL17-C18orf32,
SLC25A53, EIF1AY, FOXI3, LINC02965, MTIF3, RFC3, PEDS1, PORCN-DT, LDB2, AC116021.1, LOC105372143, AIG1, ANKS3, GPR143, DLGAP5, AL132857.1, SCRIB, SRD5A1, LINC01091, DHCR24, PLEKHH2, KSR1, GPR26, PTGES3L-AARSD1, STOX2,
ENSG00000256514, ITGB4, LOC105372705, NCOA2, ACTR3B, PICALM, ENSG00000278404, TNPO2, RHOF, ENSG00000273472, SYT4, LRRC51, UBE2I, SERP2, ENSG00000248511, ENSG00000261848, ENSG00000270780, TSPAN12, DEPDC4, KHDRBS1, ENSG00000171570, ENSG00000236153, MEX3D, DACT1, ENSG00000248127,
SAMD8, BCL9L, OPTN, MAP2K1, TMEM254, PRDX3, DSCR9, LOC105370645, RHOJ, NRXN2, S100A4, MIR137HG, APCDD1, SMARCA4, IGSF3, UQCRQ, CD40, ZBTB5, ENSG00000228283, MCF2L, SLC4A7, AC079313.2, CENATAC, MBNL3, BTBD19,
CARMIL2, AKIP1, AL596244.1, SNORA78, CCDC24, ENSG00000236519, FAM86MP, UFM1, VWA3B, NFIL3, DDX39A, LRRC8C-DT, TMEM18-DT, AC093864.1, MCM9, ATP8B2, RASGRP4, ISM1, TRIM46, GTF2IRD2B, ZBTB48, AC006538.3, FAM8A1, ENSG00000268061, FRMPD4,
AL023881.1, CPT2, REV1, ENSG00000272741, ELOVL5, SHLD1, CYYR1, ENSG00000229782, TRIOBP, AC005486.1, TRAF7, AC090912.3, MCM8-AS1, VARS1, ESRP2, RN7SL841P, CPEB1-AS1, ENSG00000220412, POGLUT1, PPP2R1B, MIR4453HG, CTTNBP2, AC064802.1, AC091736.1, PCSK4,
CCDC122, TRIB1, MNX1, GRK6, CA8, PTDSS2, ZNF321P, RNY1P1, ZIK1, ENSG00000275673, AL731577.2, ZBTB12, PLPPR3, LINC01825, ENSG00000214265, DUSP21, EFHB, AC022706.1, SH3RF1, LOC105370947, DSTYK, ZNF710, CTNNAL1, ZSCAN22, SP1,
FTL, ACCS, TSPAN5, ZMAT1, IL12A-AS1, WIPI2, KRTAP10-6, ZC3H12D, ENSG00000228007, NAGA, ST8SIA5, DCTN4, CHMP4C, NMT1, ERCC3, CNDP2, PIP4P1, TANGO2, REXO1, LINC01600, SLC47A1P1, EBP, SHLD2P1, NIF3L1, GOLGA7B,
SMAD1, SOD3, OSTF1, LOC105371083, SARS1, TBCD, MBIP, ATG2B, SUPT20H, CXCL6, CHMP7, ZNF714, ANKRD53, IER3, SLC5A4-AS1, AL591222.1, RNASEH2C, ENSG00000278999, TBL1X, ENSG00000249996, LIFR-AS1, MMD2, LINC01101, USP21, NEIL3,
ZNF219, AC133634.1, DUS1L, ECE1, AC005740.4, ENSG00000229048, DSE, AC092813.2, MOAP1, ACKR2, NCK1, KATNBL1, UBXN11, EEA1, FOXN4, ENSG00000279925, ERGIC1, ENSG00000124593, MIR3124, IGFL2-AS1, EYA1, NDUFAB1, SUMO2P12, ENSG00000255663, HADHB,
PCDHB9, HTRA1, CKAP4, COPS8, NQO1-DT, TMEM161B, ITSN1, ENSG00000260669, EFNA4-EFNA3, NFKBIL1, DPM2, SUMO1, FAR2P3, TAGAP-AS1, TPI1P2, HOXD4, MIR550A3, ZNF628, WDSUB1, RASGRP1, ZC3HC1, PDE4DIPP6, ENSG00000267265, ENSG00000241532, AGK-DT,
KIF1B, BIRC6, PHLDA1-AS1, LINC00654, ENSG00000277511, ZNF134, LTBP1, CTNNB1, SLC27A2, POLM, MT-ND4L, NCAN, DMRT3, CCDC137P1, PDCD11, AC112236.2, HPN, CEND1, ESD, RANBP3-DT, GPRASP1, ZC2HC1A, WDR45, GMDS, COQ2,
MLLT3, CLIC6, NCALD, RB1CC1, ZNF717, PNMT, MTA2, PPFIBP1, SCRN1, KCNIP1, SUSD3, PLGRKT, ERN1, DYRK3, PLCG1, OSGEPL1, GRIK1-AS3, ASB15-AS1, RPS6KL1, AC108025.1, LSM14A, ENSG00000271943, ENSG00000093100, SMIM7, ZMYM3,
URI1, SRGAP1, CUL4A, AL022313.2, MOSPD2, COL16A1, WDR11, MIR3661, ZSCAN5A-AS1, PGRMC1, ENSG00000267581, ENSG00000266907, MRPL14, BAG5, CCDC88A, CD274, ENSG00000277108, ENSG00000258704, PKD1-AS1, TRAV6, LRRC73, NBEAL1, ADGRE5, LINC00237, AC010719.1,
MIR3684, FGF22, ZBED6, CD46P1, BRD4, MIR301A, ENSG00000213866, CBX1, CALCRL, MCF2L2, ENSG00000233723, AC051619.4, SCAP, SYPL2, SLC39A7, AC027335.1, ANKRD63, LINC01414, AKT3, CROCCP2, NME7, GRK3-AS1, CTU2, CPVL, NDUFB10,
C1QL1, ZNF709, WDR89, ENSG00000259609, ENSG00000174840, DTX1, MDGA2, DHPS, HELZ2, LOC122455340, CSE1L-DT, PTGR2, FAM89A, UTP23, LTBR, ENSG00000275674, FAAP24, AC114489.1, TBC1D4, SULT1A2, LINC02633, EIF2B4, AKAP11, ZNF577, AL590666.3,
TAF9B, CDT1, KIAA0753, ENSG00000226284, NPNT, MIR4634, ZNF426, ZNF780B, FAM117A, NMRAL1, AKAP10, RHOV, USP34-DT, NRG2, LARP1B, ENSG00000244361, LINC02366, ZNF346, TP53, RGS17, UACA, FAH, PTMS, SRRM5, AC078820.1,
ZNF507, PPIEL, TMUB2, FNBP1, LINC02473, ZNF252P-AS1, ZNF121, PJA2, RARRES2, PGAM1, IL17RE, RRS1-DT, TM2D3, CCDC71, ISYNA1, TXLNA, PNISR, PARVA, MLXIPL, RN7SL1, AC084782.1, GTF2IRD2, ENSG00000227671, GRB14, PIP5K1C,
AGO4, AC068790.6, MED20, MEF2D, AL109976.1, VPS53, ZNF540, ZKSCAN5, SINHCAF, NMU, DCAKD, LRBA, PIK3C2B, TRGJP1, ESR2, CWH43, PLCD3, RPL23AP77, ENSG00000276805, MED9, ENSG00000279069, CCNQ, AC097639.1, R3HDM4, ENSG00000166272,
INSYN1, SLC38A7, ENSG00000269761, C1orf122, GOT2, LINC00336, GIN1, CIAO2A, POPDC1-AS1, DHRS4L1, CEP43, OXT, PHF20L1, ENSG00000261348, PTGES2-DT, SANBR, WRN, C8orf88, AC027031.2, ZFHX3-AS1, ENSG00000253395, ENSG00000283143, ZNF780A, NFIA, SCNN1G,
GPRASP2, ZNF318, TNFRSF10B-AS1, MTCO3P47, AC051619.8, DROSHA, ENSG00000182625, LOC124906348, DCTN3, ZSCAN20, NFE2L3, RNF144B, LTV1, SPON1, ELOVL3, ENSG00000244649, TMEM170A, FZD4-DT, ZNF462, ENSG00000277602, OPLAH, DENND4B, FBXW9, DLGAP3, TFAP2C,
ENSG00000283515, AL391335.1, ACO1, NADK2, OR52K2, NOAZFP, SCGN, VPS36, MYCBP, ZNF268, TGIF2-RAB5IF, SDS, AC006148.1, WDR82, AL355075.4, IER3IP1, KPNA5, GALNS, USP41P, EDIL3-DT, AHSP, B9D1, NUDT3, MKNK1-AS1, ENSG00000246095,
AC008667.4, GGACT, LINC01399, TMEM233, ENSG00000230185, ACSL6, ZFAND6, RPL24P3, ARHGAP32, SDC2, PMS2, ENSG00000272205, ZNF570, AC000068.3, MT-TC, ZC3H7B, TCF25, ZFP82, SMIM26, SBNO2, SLMAP, TAB2, GABPA, KLHL18, AL359881.3,
ENSG00000266604, CALD1, ENSG00000196433, SLCO1A2, MARCHF6, CYB561D1, ENSG00000225979, ACVR2A, METTL26, INGX, WDR11-DT, HELQ, POMT2, TTLL7, ZNF431, SLC35E2B, KCNG1, ENSG00000249460, SOCS3-DT, GJC3, H2AZ2-DT, ENSG00000282840, ENSG00000224680, RERE, ACACA,
NINJ2, ENSG00000115239, NDUFA11, RAB38, P2RY8, TFAP2E, IPMK, AC009041.1, INTS1, GYPE, FREM1, VPS16, ENSG00000273331, GOLGA4-AS1, KCMF1, GYPC, ANPEP, LOC100128770, KIF15, LOXL4, ASXL2, PACRG-AS1, ENSG00000224897, RAB20, CYTH2,
ENSG00000224358, SCAMP2, PSENEN, FBXO15, ENSG00000281938, RABL2A, ENSG00000255575, GBP2, EPCAM, TRAV8-4, SLC30A10, LINC00857, ENSG00000178882, ASCL5, LINC02709, ZNF485, TAF6, ATP1B2, GNAQ, NSUN5, AP005203.1, LINC02569, BCAS2, TMEM45A, RN7SKP127,
MAP3K5, IFT43, ANXA11, ERRFI1, ENSG00000245059, SNORA44, CCDC169-SOHLH2, MYCBP2-AS1, FOXP1, ZCCHC9, TRAM1, ENSG00000267059, DAP-DT, RLBP1, PLCL1, GJB2, AC002310.2, RAB39B, ENSG00000237137, MACIR, TECR, ENSG00000213467, ENSG00000250299, TRMT10B, AL355490.2,
SCNN1B, AP000640.1, LINC01694, PRELID2, SRFBP1, SNORA73B, LINC02153, TTBK1, ABHD17A, PRKCQ-AS1, ZSCAN29, TSC22D2, NRROS, CCDC116, FAM219B, ZNF649, GPA33, AC008403.3, SPAG9, ENSG00000224447, SEL1L3, SLC1A2, STK40, FANCL, ENSG00000261226,
LOC101928994, XAB2, CYB561, TTC7B, CALHM5, ZIC4, PPT2, ENSG00000244561, TOR4A, CCL2, RN7SL736P, SEC14L2, AC073486.1, PHF24, SNX21, MFF-DT, ENSG00000248537, ENSG00000226363, MRO, STRADA, ENSG00000236240, LAMP1, FBXL9P, GASK1B, ENSG00000267432,
APLN, TGFB1I1, ENSG00000282682, LINC01446, ENSG00000256028, TTF2, CFAP206, FBXO6, RNU1-154P, HIP1R, LINC02458, ENSG00000257135, PFKM, RN7SL150P, HHIPL1, AL161421.1, OTUD6B, ZNF771, MAP3K2-DT, RHAG, KPNA6, SPEG, ZNF75A, ADAMTSL3, SIRT5,
NQO2-AS1, ZKSCAN8, ENSG00000272057, KPNA2, PHF5A, AC079174.1, SNORA16A, CACNA2D4, NKIRAS2, PALMD, RBM26, BTBD1, MCM3AP-AS1, MRPL28, TENM2, AL359232.1, RHEBL1, SETBP1-DT, ARV1, ENSG00000259251, FIGLA, RNU6-430P, AREG, RGS14, MTRF1L,
INPP5B, TMIE, C2, CIAO3, SOX10, TMEM35B, ANKRD6, ENSG00000233203, PWWP2A, EMX1, ENSG00000224334, DNAJC19, LIN7B, RN7SL26P, LMF1, AC142472.1, AUNIP, FBXW4, BUD13, GBX2, KDM1B, SDHA, BRD2, MIR4422, TRIM23,
EXOC7, ANKRD18B, LRRK2, TCTA, NR2C2AP, STAT4, LOC105372480, GNRHR2, SDCBP2, TMEM9, GTF3C6, SGK1, AL121944.1, AC091849.2, LINC01586, ZNF45, ECEL1P2, MFSD6, BAIAP2L2, LDLR, AL355472.2, TMEM229B, CPLANE2, PALS2, NIP7,
MEPCE, TTC12, DCPH1, OCIAD2, MIF, SLC29A2, ENSG00000279811, ENSG00000267532, AL391069.3, BLMH, ZNF296, ENSG00000273712, HTR1B, CEP131, SLIRP-OT1, OGA, RNVU1-31, ZEB1, DFFB, FLYWCH2, FBXO42, FGF10, DENND5A, MIR4449, ENSG00000217495,
TFCP2L1, LINC02901, AC118553.1, MYD88, RIPOR1, KHDC1-AS1, ENSG00000242136, MSC, P3H2-AS1, HMG20A, PRKAG1, C20orf96, FBXO2, ENSG00000254554, TET3, GBX2-AS1, GLB1L3, ENSG00000245156, AL359921.1, EFCAB6, TRCR1, AGGF1, ZNF785, NASP, SCARNA2,
DUX4L26, UBE2K, AC012358.3, SLC45A2, PTPRN2, ANAPC4, EPG5, HCLS1, AMER1, IGFBP7, SNORD55, ENSG00000185168, ZNF621, BID, ENSG00000225990, UNKL, H2AC25, MRPS18A, KCNH4, DERL2, CCZ1P1, MED12, LINC02068, AC110285.5, SYS1,
ENSG00000275646, EFEMP1, EIF2AP1, AMOTL1, MIR4708, DNAJB5-DT, SOHLH2, ACTG1, THEMIS2, ROBO4, NACAD, AGAP1-IT1, PJVK, FBXL15, CETN3-AS1, VGLL2, ODAD4, RNU6-25P, TMOD2, IMPA2, REL-DT, RNF126, CACNA1H, SLC46A2, POMGNT1,
KCND1, ENSG00000236200, PODXL2, ZC3H3, DRC12, C9orf72, ENSG00000237617, GLOD4, ZNF233, GNB2, NREP, PABIR2, TMEM258, NANOS1, DNAJC14, LY6S-AS1, FOXF1, AC079610.1, MLH1, ENSG00000272524, CDH10, CDC42BPA, AP002433.1, WDR83, ORAI1,
Z99943.1, ENSG00000280015, TFR2, NPDC1, DCTN6, NUPR1, IFIH1, AL606970.1, ENSG00000263620, PIAS1, PRUNE2, PGBD5, CPNE3, RCOR3, BSG, KCTD12, AC110285.6, DNAJC4, HCG27, CTDSPL, DIO2, GH2, PRKCD, LINC02506, RN7SL672P,
RNA5SP122, LINC00958, ZFR, MARCHF8, CGGBP1, ENSG00000263627, IGHV3-48, BEND3, DENND2B, NDUFAF3, FYRD1, RSAD2, BICDL2, C10orf95-AS1, SIAH2, ST20, CNIH1, ENSG00000253338, COL1A1, TXNRD2, DDIT4L, ABCC11, IL15, MITD1, AC020558.1,
GMDS-DT, ANKRD24, TOGARAM2, TMEM131, KCNC2, MIR5708, AMIGO1, TMEM248, SRC, FGFR1OP2, CYMP, RRAGB, COPG1, ENSG00000277524, XBP1, DXO, CCDC144NL, LARS1, RPS4XP16, ATOH1, ENSG00000105793, TAB1, ENSG00000255517, ARAP3, PLPBP,
SNCA, EIF3H, FBXO41, GLG1, EARS2, WWC1, RABGGTA, SH3KBP1, AL592071.1, RAI14, SCAND3, KLHDC10, PYCR2, TANK, AL732314.6, GCNT1, PMFBP1, LMTK2, AC135048.2, VAT1L, ADAMTS19, MGST3, ENTPD8, AC105345.1, ZDHHC13,
ZNF410, DGLUCY, RGS9BP, ENSG00000253549, CLIC4, RNPEPL1, CROCCP3, VPS28, CD99L2, HMGCL, CYP51A1-AS1, NAPEPLD, BANCR, PSMC2, NDUFAF8, MOB1B, AL353803.4, PMEL, TMEM217, MANBA, GNPTAB, IDO1, PRAF2, EPB41L4A-DT, ARHGAP20,
RAP1A, NAP1L3, ENSG00000235189, AC015795.1, SLC8B1, ADAR, TTC5, AP3M1, LRRC74B, NPIPB2, IFT52, ABI2, FDFT1, RASGEF1C, L1TD1, ENKUR, CDK6, BMP2K-DT, RFC2, FAHD2B, FAM221A, CARD6, ADTRP, PKN2, CSTB
